regulatory region RNA binding (GO:0001069)
Mus musculus, miEAA, GO Annotations indirect mature

microRNAs (12):
mmu-miR-1199-5p mmu-miR-694 mmu-miR-362-5p mmu-miR-190a-5p mmu-miR-758-3p mmu-miR-124-3p mmu-miR-15a-5p mmu-miR-297a-5p mmu-miR-686 mmu-miR-30e-5p mmu-miR-425-5p mmu-miR-223-3p
